autosomal recessive intellectual developmental disorder 37
Drosophila melanogaster, Alliance of Genome Resources disease annotations

An autosomal recessive intellectual developmental disorder that has material basis in homozygous mutation in the ANK3 gene on chromosome 10q21.

Identifier: DOID:0081202
Synonyms: ANK3-RELATED CONDITION; INTELLECTUAL DISABILITY-HYPOTONIA-SPASTICITY-SLEEP DISORDER SYNDROME; mental retardation, autosomal recessive 37; MRT37
Parent terms: is a autosomal recessive intellectual developmental disorder
Evidence codes: IEA electronic annotation

Associated genes (1):
- Ank (Ankyrin): implicated via orthology, IEA based on ANK3 (Hsa)
